# response to estrogen (GO:0043627)

Organism: Homo sapiens
Source: miEAA, GO Annotations indirect mature

microRNAs (549):
hsa-miR-10b-5p, hsa-let-7c-3p, hsa-miR-6748-5p, hsa-miR-6127, hsa-miR-3136-5p, hsa-miR-520a-3p, hsa-miR-5004-3p, hsa-miR-7156-3p, hsa-let-7f-5p, hsa-miR-6834-5p, hsa-miR-3667-3p, hsa-miR-597-3p, hsa-miR-4797-3p, hsa-miR-2467-3p, hsa-miR-21-5p, hsa-miR-3123, hsa-miR-1178-5p, hsa-miR-5193, hsa-miR-4791, hsa-miR-5584-5p, hsa-miR-195-5p, hsa-miR-145-5p, hsa-miR-149-3p, hsa-miR-15b-5p, hsa-miR-548au-3p,
hsa-miR-1911-3p, hsa-miR-19b-1-5p, hsa-miR-4716-3p, hsa-miR-548az-5p, hsa-miR-939-5p, hsa-miR-1827, hsa-miR-4749-5p, hsa-miR-4284, hsa-miR-877-3p, hsa-miR-1249-5p, hsa-miR-27a-3p, hsa-miR-107, hsa-miR-6803-5p, hsa-miR-208a-5p, hsa-miR-92b-3p, hsa-miR-6726-5p, hsa-miR-371b-5p, hsa-miR-1261, hsa-miR-9-5p, hsa-miR-26b-5p, hsa-miR-326, hsa-miR-324-3p, hsa-miR-6129, hsa-miR-196b-5p, hsa-miR-338-5p,
hsa-miR-143-5p, hsa-miR-6835-5p, hsa-miR-3616-3p, hsa-miR-6836-3p, hsa-miR-574-5p, hsa-miR-6879-5p, hsa-miR-520h, hsa-miR-3118, hsa-miR-3689d, hsa-miR-6499-3p, hsa-miR-4638-5p, hsa-miR-3187-5p, hsa-miR-4685-3p, hsa-miR-6818-5p, hsa-miR-122-5p, hsa-miR-335-5p, hsa-miR-548ay-3p, hsa-miR-574-3p, hsa-miR-4436b-3p, hsa-miR-193b-3p, hsa-miR-7113-3p, hsa-miR-6510-5p, hsa-miR-92a-1-5p, hsa-miR-613, hsa-miR-612,
hsa-miR-4458, hsa-miR-4285, hsa-miR-4470, hsa-miR-493-5p, hsa-miR-6795-5p, hsa-let-7a-5p, hsa-miR-6735-5p, hsa-miR-182-5p, hsa-miR-30c-5p, hsa-miR-615-3p, hsa-miR-548ah-5p, hsa-miR-200c-3p, hsa-miR-2114-5p, hsa-miR-4745-5p, hsa-miR-1-3p, hsa-miR-4530, hsa-miR-4463, hsa-miR-18a-3p, hsa-miR-106a-5p, hsa-miR-6716-5p, hsa-miR-4796-3p, hsa-miR-520e-3p, hsa-miR-548t-5p, hsa-miR-6862-3p, hsa-miR-6756-3p,
hsa-miR-1184, hsa-miR-181d-5p, hsa-miR-548ah-3p, hsa-miR-4433a-5p, hsa-miR-1275, hsa-miR-1304-3p, hsa-miR-20a-5p, hsa-miR-140-5p, hsa-miR-6890-3p, hsa-miR-6760-5p, hsa-miR-6894-3p, hsa-miR-373-5p, hsa-miR-378g, hsa-miR-125b-2-3p, hsa-miR-744-5p, hsa-miR-3661, hsa-miR-3666, hsa-miR-3121-3p, hsa-miR-4691-5p, hsa-miR-595, hsa-miR-4533, hsa-miR-346, hsa-miR-429, hsa-miR-4775, hsa-miR-520g-3p,
hsa-miR-675-5p, hsa-miR-372-5p, hsa-miR-130a-3p, hsa-miR-549a-3p, hsa-miR-548at-3p, hsa-let-7b-5p, hsa-miR-1294, hsa-miR-6126, hsa-miR-766-5p, hsa-miR-4428, hsa-miR-221-3p, hsa-miR-920, hsa-miR-625-5p, hsa-miR-302b-3p, hsa-miR-4692, hsa-miR-218-5p, hsa-miR-206, hsa-miR-4465, hsa-miR-1292-5p, hsa-miR-146a-5p, hsa-miR-4433b-3p, hsa-miR-6511b-3p, hsa-miR-6848-5p, hsa-miR-8085, hsa-miR-873-5p,
hsa-miR-423-5p, hsa-miR-302a-5p, hsa-miR-6860, hsa-miR-15a-5p, hsa-miR-1915-3p, hsa-miR-510-3p, hsa-miR-6759-5p, hsa-miR-181a-5p, hsa-miR-4422, hsa-miR-548aa, hsa-let-7g-5p, hsa-miR-3646, hsa-miR-4772-3p, hsa-miR-7111-5p, hsa-miR-6511a-3p, hsa-miR-3153, hsa-miR-619-5p, hsa-miR-6758-5p, hsa-miR-4671-3p, hsa-miR-203a-3p, hsa-miR-519c-3p, hsa-miR-4447, hsa-miR-378a-5p, hsa-miR-7977, hsa-miR-6829-5p,
hsa-miR-660-3p, hsa-miR-98-5p, hsa-miR-16-5p, hsa-miR-6867-3p, hsa-miR-514a-5p, hsa-miR-6797-5p, hsa-miR-4632-5p, hsa-miR-524-5p, hsa-miR-7852-3p, hsa-miR-424-5p, hsa-miR-4513, hsa-miR-548x-3p, hsa-miR-4728-5p, hsa-miR-4695-3p, hsa-miR-150-5p, hsa-miR-8063, hsa-miR-4290, hsa-miR-6730-5p, hsa-miR-4287, hsa-miR-498-5p, hsa-let-7g-3p, hsa-miR-92a-2-5p, hsa-miR-3973, hsa-miR-3064-3p, hsa-miR-4514,
hsa-miR-580-3p, hsa-miR-7154-3p, hsa-miR-548ae-3p, hsa-miR-324-5p, hsa-miR-6133, hsa-miR-4300, hsa-miR-129-5p, hsa-miR-1224-3p, hsa-miR-556-5p, hsa-miR-200b-3p, hsa-miR-5000-3p, hsa-miR-6073, hsa-miR-4747-5p, hsa-miR-4295, hsa-miR-6516-5p, hsa-miR-194-5p, hsa-miR-4722-5p, hsa-miR-619-3p, hsa-miR-6828-5p, hsa-miR-449c-5p, hsa-miR-493-3p, hsa-miR-6793-5p, hsa-miR-1306-5p, hsa-miR-548bb-3p, hsa-miR-4500,
hsa-miR-4742-3p, hsa-miR-6807-5p, hsa-miR-6827-5p, hsa-miR-6770-5p, hsa-miR-2861, hsa-miR-99b-3p, hsa-miR-9500, hsa-miR-34a-5p, hsa-miR-760, hsa-miR-483-3p, hsa-miR-4468, hsa-miR-3664-5p, hsa-miR-6077, hsa-miR-34b-5p, hsa-miR-6780b-5p, hsa-miR-5589-5p, hsa-miR-4673, hsa-miR-24-3p, hsa-miR-5004-5p, hsa-miR-4446-5p, hsa-miR-5681a, hsa-miR-6875-5p, hsa-miR-3148, hsa-miR-4466, hsa-miR-874-3p,
hsa-miR-125b-5p, hsa-miR-6815-5p, hsa-miR-7109-5p, hsa-miR-26a-5p, hsa-miR-18a-5p, hsa-miR-3201, hsa-miR-4271, hsa-miR-5010-5p, hsa-miR-7847-3p, hsa-miR-124-3p, hsa-miR-6734-3p, hsa-miR-4725-3p, hsa-miR-3915, hsa-miR-5698, hsa-miR-519a-3p, hsa-miR-6851-5p, hsa-miR-1343-3p, hsa-miR-6867-5p, hsa-miR-6885-5p, hsa-miR-1252-5p, hsa-miR-6834-3p, hsa-miR-93-5p, hsa-miR-6829-3p, hsa-miR-1224-5p, hsa-miR-6764-5p,
hsa-miR-3141, hsa-miR-302a-3p, hsa-miR-30a-3p, hsa-miR-411-5p, hsa-miR-222-3p, hsa-miR-125a-3p, hsa-miR-23b-3p, hsa-miR-103a-3p, hsa-miR-22-3p, hsa-miR-328-5p, hsa-miR-449b-3p, hsa-miR-373-3p, hsa-miR-6872-3p, hsa-miR-6864-5p, hsa-miR-548aq-3p, hsa-miR-1238-3p, hsa-miR-1299, hsa-miR-548h-3p, hsa-miR-18b-5p, hsa-miR-5693, hsa-miR-212-3p, hsa-miR-520d-3p, hsa-miR-454-3p, hsa-miR-6858-5p, hsa-miR-1297,
hsa-miR-494-3p, hsa-miR-4467, hsa-miR-134-5p, hsa-miR-6856-5p, hsa-let-7a-2-3p, hsa-miR-5582-3p, hsa-miR-6849-3p, hsa-miR-922, hsa-miR-3936, hsa-miR-4714-5p, hsa-miR-8066, hsa-miR-2682-5p, hsa-miR-6729-3p, hsa-miR-361-5p, hsa-miR-6739-5p, hsa-miR-7843-5p, hsa-miR-765, hsa-miR-484, hsa-miR-302d-3p, hsa-miR-185-3p, hsa-miR-374a-5p, hsa-miR-6891-5p, hsa-miR-1307-3p, hsa-miR-186-5p, hsa-miR-449a,
hsa-miR-19a-5p, hsa-miR-6794-5p, hsa-miR-3127-3p, hsa-miR-1227-5p, hsa-miR-320a-3p, hsa-miR-526b-5p, hsa-miR-4709-3p, hsa-miR-215-5p, hsa-miR-302c-3p, hsa-miR-1229-3p, hsa-miR-631, hsa-miR-1278, hsa-miR-4776-3p, hsa-miR-6870-5p, hsa-miR-4635, hsa-miR-4645-5p, hsa-miR-7854-3p, hsa-miR-5197-3p, hsa-miR-449c-3p, hsa-miR-4772-5p, hsa-miR-8059, hsa-miR-1305, hsa-miR-4260, hsa-miR-18b-3p, hsa-miR-4471,
hsa-miR-192-5p, hsa-miR-1301-3p, hsa-miR-875-3p, hsa-miR-616-5p, hsa-miR-130b-5p, hsa-miR-4758-5p, hsa-miR-885-3p, hsa-miR-548aj-3p, hsa-miR-4433b-5p, hsa-miR-4435, hsa-miR-19a-3p, hsa-miR-4735-5p, hsa-miR-1233-5p, hsa-miR-1910-5p, hsa-miR-3925-5p, hsa-miR-6753-5p, hsa-miR-513a-5p, hsa-miR-130b-3p, hsa-miR-4793-5p, hsa-miR-4277, hsa-miR-6787-5p, hsa-miR-3146, hsa-miR-3663-3p, hsa-miR-6838-5p, hsa-let-7d-5p,
hsa-miR-4723-5p, hsa-miR-1285-3p, hsa-miR-6128, hsa-miR-302e, hsa-miR-634, hsa-let-7e-5p, hsa-miR-548j-3p, hsa-miR-1197, hsa-miR-30c-1-3p, hsa-miR-670-3p, hsa-miR-193a-5p, hsa-miR-208b-5p, hsa-miR-6885-3p, hsa-miR-6741-3p, hsa-miR-6865-5p, hsa-miR-4706, hsa-miR-199a-5p, hsa-miR-34c-5p, hsa-miR-520b-3p, hsa-miR-5196-5p, hsa-miR-4715-3p, hsa-miR-4264, hsa-miR-6894-5p, hsa-miR-6731-5p, hsa-miR-548am-3p,
hsa-miR-4698, hsa-miR-548t-3p, hsa-miR-6512-3p, hsa-miR-4731-5p, hsa-miR-4665-5p, hsa-miR-6791-3p, hsa-miR-17-5p, hsa-miR-4472, hsa-miR-301a-3p, hsa-miR-3668, hsa-miR-5589-3p, hsa-miR-193b-5p, hsa-miR-6515-5p, hsa-let-7c-5p, hsa-miR-128-3p, hsa-miR-6792-3p, hsa-miR-590-3p, hsa-miR-100-5p, hsa-miR-4490, hsa-miR-3173-3p, hsa-miR-6757-3p, hsa-miR-3154, hsa-miR-1252-3p, hsa-miR-4660, hsa-miR-149-5p,
hsa-miR-4525, hsa-miR-548z, hsa-miR-4439, hsa-miR-6778-5p, hsa-miR-301b-3p, hsa-miR-455-3p, hsa-miR-521, hsa-miR-6855-3p, hsa-miR-1238-5p, hsa-miR-6846-5p, hsa-miR-6882-5p, hsa-miR-6784-3p, hsa-miR-6878-5p, hsa-miR-6887-5p, hsa-miR-877-5p, hsa-miR-6733-5p, hsa-miR-548ap-3p, hsa-miR-548e-5p, hsa-miR-520d-5p, hsa-miR-6134, hsa-miR-6840-3p, hsa-miR-4517, hsa-miR-1913, hsa-miR-1253, hsa-miR-6857-3p,
hsa-miR-1296-3p, hsa-miR-6882-3p, hsa-miR-4436a, hsa-miR-5189-5p, hsa-miR-8086, hsa-miR-106b-5p, hsa-miR-6741-5p, hsa-miR-519b-3p, hsa-miR-4481, hsa-miR-4689, hsa-miR-5699-5p, hsa-miR-3157-3p, hsa-miR-6130, hsa-miR-3121-5p, hsa-miR-6783-3p, hsa-miR-5047, hsa-miR-29b-3p, hsa-miR-4758-3p, hsa-miR-570-3p, hsa-miR-188-3p, hsa-miR-19b-3p, hsa-miR-6755-5p, hsa-miR-663a, hsa-miR-4469, hsa-miR-7515,
hsa-miR-31-5p, hsa-miR-383-5p, hsa-miR-7-5p, hsa-miR-26b-3p, hsa-miR-526b-3p, hsa-miR-202-3p, hsa-miR-4311, hsa-miR-646, hsa-miR-6832-5p, hsa-miR-19b-2-5p, hsa-miR-6825-5p, hsa-miR-555, hsa-miR-335-3p, hsa-miR-6785-5p, hsa-miR-5591-5p, hsa-miR-3179, hsa-miR-1908-5p, hsa-miR-4254, hsa-miR-1182, hsa-miR-6778-3p, hsa-miR-766-3p, hsa-miR-6090, hsa-miR-27b-3p, hsa-miR-3928-3p, hsa-miR-5089-5p,
hsa-miR-25-3p, hsa-miR-3189-5p, hsa-miR-6883-5p, hsa-miR-4510, hsa-miR-7855-5p, hsa-miR-489-3p, hsa-miR-5001-3p, hsa-miR-142-3p, hsa-miR-6165, hsa-miR-449b-5p, hsa-miR-6832-3p, hsa-miR-548d-3p, hsa-let-7i-5p, hsa-miR-3140-3p, hsa-miR-6876-5p, hsa-miR-330-5p, hsa-miR-627-3p, hsa-miR-92a-3p, hsa-miR-3149, hsa-miR-371a-5p, hsa-miR-3147, hsa-miR-132-3p, hsa-miR-181b-5p, hsa-miR-3609, hsa-miR-486-3p,
hsa-miR-4726-3p, hsa-miR-372-3p, hsa-miR-3175, hsa-miR-6749-3p, hsa-miR-6841-5p, hsa-miR-6883-3p, hsa-miR-519d-3p, hsa-miR-4476, hsa-miR-3126-5p, hsa-miR-4486, hsa-miR-6720-5p, hsa-miR-6506-5p, hsa-miR-578, hsa-miR-548as-3p, hsa-miR-20b-5p, hsa-miR-6751-5p, hsa-miR-520c-3p, hsa-miR-6873-5p, hsa-miR-513b-3p, hsa-miR-584-3p, hsa-miR-497-5p, hsa-miR-3202, hsa-miR-548ac, hsa-miR-296-3p
